Brugada syndrome 4
Xenopus tropicalis, Alliance of Genome Resources disease annotations

A Brugada syndrome that has material basis in heterozygous mutation in the gene encoding the beta-2 subunit of the voltage-dependent L-type calcium channel (CACNB2) on chromosome 10p12.

Identifier: DOID:0110221
Synonyms: BRGDA4; CACNB2-RELATED CONDITION
Parent terms: is a Brugada syndrome
Evidence codes: IEA electronic annotation

Associated genes (1):
- cacnb2 (calcium channel, voltage-dependent, beta 2 subunit): implicated via orthology, IEA based on CACNB2 (Hsa)
